Gene list: autophagosome organization
Species: Homo sapiens
Database: Harmonizome dataset GO Biological Process Annotations 2025
Link: http://amigo.geneontology.org/amigo/term/GO:1905037
Set type: biological process
Association: gene-biological process associations from curated gene annotations
Measurement: association by literature curation

Genes (70):
TRIM32, ATG4D, STX12, GABARAP, UBQLN1, VMP1, RAB7A, ATG3, DNAJC16, ATG16L2, ATG4C, RAB1B, RAB43, ATG4A, UBXN2A, RAB19, ATG7, RAB33A, RAB33B, AP4M1, UBQLN2, ATG101, WDR45B, MAP1LC3A, ATG16L1,
ELAPOR1, ATG9A, TMEM41B, MAP1LC3B, SPG11, AMBRA1, TP53INP1, RAB23, BECN2, NSFL1C, UBXN2B, ATP2A2, ATG4B, STING1, ATG5, RAB35, WDR45, ATG14, ATG10, ULK1, WIPI2, PIK3C3, ZFYVE26, TP53INP2, ATG12,
GABARAPL1, RAB1A, RUFY4, ATG13, ATG9B, PACS2, GABARAPL2, TRAF6, ATG2A, MAP1LC3C, ATP13A2, WIPI1, ULK3, ULK2, MAP1LC3B2, ATG2B, RB1CC1, IRGM, BECN1, EMC6
